Organism: Bos taurus
Source: Gene Ontology annotations
Aspect: cellular component
Evidence codes: IBA biological aspect of ancestor; IDA direct assay; IEA electronic annotation

Genes annotated directly (2):
- POU2AF1 (POU class 2 homeobox associating factor 1): part of, IEA; IBA
- CRX (cone-rod homeobox): part of, IDA (part of retina; part of chromatin) PMID:18854042

Genes annotated directly: part of, IBA (30):
ANKRD17 ASCL2 ASCL3 ASCL4 E2F5 E2F6 E2F7 E2F8 HDX MLXIP MYF5 MYF6 MYOD1 MYOG NR1H2 NR1H4 NR5A2 POU1F1 POU2F3 POU3F3 POU4F2 POU4F3 POU5F1 POU6F1 PPARG
RARA RXRG STAT5A STAT5B THRB

Genes annotated directly: part of, IEA (50):
- ATF2 (activating transcription factor 2)
- ATF5 (activating transcription factor 5)
- ATF6 (activating transcription factor 6)
- ATF6B (activating transcription factor 6 beta)
- ATF7 (activating transcription factor 7)
- BACH1 (BTB domain and CNC homolog 1)
- BATF2 (basic leucine zipper ATF-like transcription factor 2)
- CEBPA (CCAAT enhancer binding protein alpha)
- CEBPB (CCAAT enhancer binding protein beta)
- CEBPE (CCAAT enhancer binding protein epsilon)
- CEBPG (CCAAT enhancer binding protein gamma)
- CHD4 (chromodomain helicase DNA binding protein 4)
- CREB3 (cAMP responsive element binding protein 3)
- DBP (D-box binding PAR bZIP transcription factor)
- DEAF1 (DEAF1 transcription factor)
- E2F1 (E2F transcription factor 1)
- E2F2 (E2F transcription factor 2)
- FOS (Fos proto-oncogene, AP-1 transcription factor subunit)
- FOSL1 (FOS like 1, AP-1 transcription factor subunit)
- FOSL2 (FOS like 2, AP-1 transcription factor subunit)
- GATA4 (GATA binding protein 4)
- HAND1 (heart and neural crest derivatives expressed 1)
- HIF1A (hypoxia inducible factor 1 subunit alpha)
- HIPK2 (homeodomain interacting protein kinase 2)
- HLTF (helicase like transcription factor)
- HOXB9 (homeobox B9)
- JUN (Jun proto-oncogene, AP-1 transcription factor subunit)
- JUNB (JunB proto-oncogene, AP-1 transcription factor subunit)
- JUND (JunD proto-oncogene, AP-1 transcription factor subunit)
- LDB1 (LIM domain binding 1)
- MAF (MAF bZIP transcription factor)
- MAFF (MAF bZIP transcription factor F)
- MAFG (MAF bZIP transcription factor G)
- NCOA1 (nuclear receptor coactivator 1)
- NEUROD1 (neuronal differentiation 1)
- NFE2L2 (NFE2 like bZIP transcription factor 2)
- NFIL3 (nuclear factor, interleukin 3 regulated)
- NFYA (nuclear transcription factor Y subunit alpha)
- PBX1 (PBX homeobox 1)
- POU2F1 (POU class 2 homeobox 1)
- RFX5 (regulatory factor X5)
- RFXAP (regulatory factor X associated protein)
- RXRA (retinoid X receptor alpha)
- RXRB (retinoid X receptor beta)
- S100A10 (S100 calcium binding protein A10)
- SFPQ (splicing factor proline and glutamine rich)
- TCF12 (transcription factor 12)
- TCF15 (transcription factor 15)
- TFDP2 (transcription factor Dp-2)
- WWOX (WW domain containing oxidoreductase)

Genes annotated directly: part of, IBA; IEA (8):
- NR1H3 (nuclear receptor subfamily 1 group H member 3)
- E2F3 (E2F transcription factor 3)
- NR5A1 (nuclear receptor subfamily 5 group A member 1)
- E2F4 (E2F transcription factor 4)
- TRIM28 (tripartite motif containing 28)
- STAT3 (signal transducer and activator of transcription 3)
- STAT6 (signal transducer and activator of transcription 6)
- POU4F1 (POU class 4 homeobox 1)

Further genes annotated to more specific terms (94):
- ATF1 (activating transcription factor 1)
- ATF4 (activating transcription factor 4)
- BCL9 (BCL9 transcription coactivator)
- BCL9L (BCL9 like)
- BMAL1 (basic helix-loop-helix ARNT like 1)
- BMAL2 (basic helix-loop-helix ARNT like 2)
- CBFB (core-binding factor subunit beta)
- CCNH (cyclin H)
- CDK7 (cyclin dependent kinase 7)
- CLOCK (clock circadian regulator)
- CREB1 (cAMP responsive element binding protein 1)
- CREM (cAMP responsive element modulator)
- CTNNB1 (catenin beta 1)
- DDIT3 (DNA damage inducible transcript 3)
- ERCC2 (ERCC excision repair 2, TFIIH core complex helicase subunit)
- ERCC3 (ERCC excision repair 3, TFIIH core complex helicase subunit)
- FOXH1 (forkhead box H1)
- GEMIN5 (gem nuclear organelle associated protein 5)
- GTF2A1 (general transcription factor IIA subunit 1)
- GTF2A1L (general transcription factor IIA subunit 1 like)
- GTF2A2 (general transcription factor IIA subunit 2)
- GTF2E1 (general transcription factor IIE subunit 1)
- GTF2E2 (general transcription factor IIE subunit 2)
- GTF2F1 (general transcription factor IIF subunit 1)
- GTF2F2 (general transcription factor IIF subunit 2)
- GTF2H1 (general transcription factor IIH subunit 1)
- GTF2H2 (general transcription factor IIH, polypeptide 2, 44kDa)
- GTF2H3 (general transcription factor IIH subunit 3)
- GTF2H4 (general transcription factor IIH subunit 4)
- GTF2H5 (general transcription factor IIH subunit 5)
- KAT2A (lysine acetyltransferase 2A)
- LEF1 (lymphoid enhancer binding factor 1)
- LOC101906592 (transcription initiation factor TFIID subunit 12-like)
- LOC112442960 (transcription initiation factor TFIID subunit 11)
- LOC511494 (uncharacterized LOC511494)
- MAML1 (mastermind like transcriptional coactivator 1)
- MED1 (mediator complex subunit 1)
- MED10 (mediator complex subunit 10)
- MED11 (mediator complex subunit 11)
- MED14 (mediator complex subunit 14)
- MED16 (mediator complex subunit 16)
- MED17 (mediator complex subunit 17)
- MED18 (mediator complex subunit 18)
- MED20 (mediator complex subunit 20)
- MED22 (mediator complex subunit 22)
- MED23 (mediator complex subunit 23)
- MED24 (mediator complex subunit 24)
- MED26 (mediator complex subunit 26)
- MED27 (mediator complex subunit 27)
- MED31 (mediator complex subunit 31)
- MED4 (mediator complex subunit 4)
- MED6 (mediator complex subunit 6)
- MED7 (mediator complex subunit 7)
- MED8
- MED9 (mediator complex subunit 9)
- MNAT1 (MNAT1 component of CDK activating kinase)
- MYC (MYC proto-oncogene, bHLH transcription factor)
- MYCN (MYCN proto-oncogene, bHLH transcription factor)
- NFYB (nuclear transcription factor Y subunit beta)
- NFYC (nuclear transcription factor Y subunit gamma)
- NOTCH1 (notch receptor 1)
- Q09YL7
- RB1 (RB transcriptional corepressor 1)
- SMAD1 (SMAD family member 1)
- SMAD2 (SMAD family member 2)
- SMAD3 (SMAD family member 3)
- SMAD4 (SMAD family member 4)
- SMAD5 (SMAD family member 5)
- SMAD7 (SMAD family member 7)
- SMAD9 (SMAD family member 9)
- STAT2 (signal transducer and activator of transcription 2)
- TADA3 (transcriptional adaptor 3)
- TAF1 (TATA-box binding protein associated factor 1)
- TAF11 (TATA-box binding protein associated factor 11)
- TAF12 (TATA-box binding protein associated factor 12)
- TAF13 (TATA-box binding protein associated factor 13)
- TAF2 (TATA-box binding protein associated factor 2)
- TAF3 (TATA-box binding protein associated factor 3)
- TAF4 (TATA-box binding protein associated factor 4)
- TAF4B (TATA-box binding protein associated factor 4b)
- TAF5 (TATA-box binding protein associated factor 5)
- TAF5L (TATA-box binding protein associated factor 5 like)
- TAF6 (TATA-box binding protein associated factor 6)
- TAF6L (TATA-box binding protein associated factor 6 like)
- TAF7 (TATA-box binding protein associated factor 7)
- TAF7L (TATA-box binding protein associated factor 7 like)
- TAF8 (TATA-box binding protein associated factor 8)
- TAF9 (TATA-box binding protein associated factor 9)
- TBP (TATA-box binding protein)
- TBPL1 (TATA-box binding protein like 1)
- TCF7 (transcription factor 7)
- TCF7L1 (transcription factor 7 like 1)
- TLE3 (TLE family member 3, transcriptional corepressor)
- YAP1 (Yes1 associated transcriptional regulator)

GO term: RNA polymerase II transcription regulator complex
A transcription factor complex that acts at a regulatory region of a gene transcribed by RNA polymerase II.
Identifier: GO:0090575
Parent terms: is a transcription regulator complex; is a nuclear protein-containing complex
Child terms with annotated genes: transcription factor TFIIH core complex (7); transcription factor TFIID complex (25); transcription factor TFIIA complex (4); transcription factor TFIIE complex (2); transcription factor TFIIF complex (3); transcription factor TFIIH holo complex (9); core-binding factor complex (1); CCAAT-binding factor complex (4); activin responsive factor complex (2); transcription factor TFTC complex (8); SMN-Gemin2 complex (1); Rb-E2F complex (2); transcription factor AP-1 complex (5); CHOP-C/EBP complex (3); ISGF3 complex (1); core mediator complex (19); transcription factor TFIIK complex (3); heteromeric SMAD protein complex (7); Myc-Max complex (2); TEAD-YAP complex (1); CSL-Notch-Mastermind transcription factor complex (2); CLOCK-BMAL transcription complex (3); ATF4-CREB1 transcription factor complex (4); ATF1-ATF4 transcription factor complex (1); CHOP-ATF4 complex (1); C/EBP complex (2); beta-catenin-TCF complex (8)
